# Distal cell, Blood vessel

Organism: Mus musculus
Source: CellMarker 2.0
Tissue: Blood vessel
Condition: normal

Marker genes (1):
- Hoxd13 (homeobox D13): experiment (PMID 34903763)

Papers: Cell-specific alterations in Pitx32 regulatory landscape activation caused by the loss of a single enhancer. Nature communications 2021 (PMID 34903763)
